PRKCE human kinase ARCHS4 coexpression
Homo sapiens, Enrichr library ARCHS4 Kinases Coexp

Set type: genes whose expression correlates most with the named gene across public RNA-seq samples
Resource: http://amp.pharm.mssm.edu/archs4

Genes (299):
ABCA2, ABR, ADAM11, ADAM22, ADCY1, ADGRB2, ADORA1, AGAP2, AJAP1, AK5, AKAP11, ANK2, APBA1, APBB1, APLP1, ARHGDIG, ARHGEF25, ARHGEF4, ARHGEF9, ARNT2, ASPNAT, ATP1A3, ATP1B1, ATP2B2, ATP2B3,
ATP9A, B3GAT1, BCL2L2, BRSK1, BSN, C11orf87, CA11, CABP1, CACNG3, CADM2, CADM3, CALM1, CALM3, CAMK2A, CAMK2B, CAMK2N1, CAMKK1, CAMKK2, CAMTA2, CASKIN1, CCK, CDH22, CDK5R2, CEND1, CHD5,
CHN1, CHRM1, CLCN4, CLIP3, CLSTN1, CLSTN3, CLVS2, CNKSR2, CNTN1, CNTNAP1, CPLX1, CPLX2, CPNE6, CREG2, CRTC1, CTNND2, DCLK1, DDN, DIRAS1, DIRAS2, DKK3, DLG2, DLG4, DLGAP1, DNAJB2,
DNAJC6, DNM1, DNM3, DOCK3, ENC1, ENO2, EPB41L1, EPB41L3, FAIM2, FAM131B, FAM163B, FAM168A, FBXO41, FRMPD4, FRRS1L, GABARAPL1, GABBR1, GABBR2, GABRA1, GABRA4, GABRA6, GABRD, GABRG2, GALNT17, GAS7,
GDI1, GNAO1, GPR158, GPRC5B, GRAMD1B, GRIA2, GRIN1, GRIN2A, GRIN2C, GRM4, GRM5, HAPLN4, HCN2, HIVEP2, HPCA, HPCAL4, HSPA12A, HTR5A, IDS, IQSEC2, IQSEC3, JPH3, JPH4, KBTBD11, KCNA1,
KCNA2, KCNC1, KCNC2, KCNC3, KCNH1, KCNH3, KCNJ4, KCNJ9, KCNQ2, KCNS1, KCNS2, KCNT1, KIAA0513, KIAA1549L, KIF1A, KIF1B, KIF3C, KIF5A, KLC2, KNDC1, LGI3, LMTK3, LONRF2, LRTM2, LYNX1,
MADD, MAP1A, MAP3K10, MAPK8IP1, MAPK8IP2, MAPK8IP3, MAPRE3, MAPT, MBP, MCF2L, MGAT5B, MPPED1, MTURN, MYO5A, MYRIP, NAP1L2, NAPB, NCDN, NCS1, NDFIP1, NDRG2, NDRG4, NGEF, NMNAT2, NPTX1,
NPTXR, NRGN, NRXN2, NXPH3, NYAP1, OLFM1, OPCML, OTUD7A, PACSIN1, PAFAH1B1, PCDHGC5, PDZD4, PEX5L, PHF24, PHYHIP, PI4KA, PIP5K1C, PITPNM3, PKD1, PLCB1, PLEKHB1, PNMA2, PNMA3, PNMA8B, PPFIA4,
PPP2R2C, PPP3R1, PREPL, PRKAR1B, PRKCZ, PRNP, PRRT1, PRRT2, PSD, PSD3, PTGDS, RAB11FIP4, RAB3A, RAB6B, RAP1GAP, RAPGEF4, RAPGEF5, RASGRF1, RBFOX1, RCAN2, RIMS3, RP5-1187M17.10, RPH3A, RTN3, RUNDC3A,
SCAMP5, SCN1B, SCN2A, SCN2B, SCN3B, SCN8A, SEPTIN3, SEPTIN4, SEPTIN5, SEPTIN8, SH3GL2, SHC3, SLC12A5, SLC17A7, SLC1A2, SLC22A17, SLC24A2, SLC25A23, SLC4A10, SLC6A17, SLC6A7, SLC8A2, SMIM43, SNAP91, SNCB,
SNPH, SORT1, SPARCL1, SPOCK1, SPOCK2, SPRYD3, SPTAN1, SPTBN1, SPTBN4, SRCIN1, ST8SIA3, STMN3, STX1A, STX1B, STXBP1, STXBP5L, SULT4A1, SV2A, SV2B, SYN1, SYN2, SYNGR1, SYNJ1, SYNPR, SYP,
SYT1, SYT11, SYT7, TCEAL6, TEF, THRA, TMEM130, TMEM151A, TMEM151B, TMEM59L, TMOD2, TOM1L2, TPPP, TSPAN7, TTBK1, TUBB4A, UNC13A, UNC5A, VAMP2, VSNL1, VXN, YWHAG, YWHAH, ZNF365
